Organism: Mus musculus
Source: miEAA, miRTarBase mature

microRNAs (1):
- mmu-miR-149-5p

microRNA set: Adck4
